Organism: Homo sapiens
Source: Enrichr library BioPlex 2017
Set type: proteins that physically interact with the named protein or belong to its complex
Resource: http://bioplex.hms.harvard.edu/

Genes (11):
IL13RA2, TSC22D4, PHYHIP, ST8SIA4, RFFL, TPSB2, ARPC5, DOCK5, PLA2G10, SKP2, GML

Gene set: PRKD2
